microRNA set: NRXN3
Species: Homo sapiens
Database: miEAA, NPInter mature

microRNAs (66):
hsa-miR-1179 hsa-miR-1202 hsa-miR-1207-3p hsa-miR-1228-3p hsa-miR-1229-3p hsa-miR-1275 hsa-miR-148b-3p hsa-miR-15a-3p hsa-miR-186-3p hsa-miR-190a-5p hsa-miR-190b-5p hsa-miR-191-3p hsa-miR-193a-3p hsa-miR-193b-3p hsa-miR-194-3p hsa-miR-19b-1-5p hsa-miR-19b-2-5p hsa-miR-202-3p hsa-miR-205-3p hsa-miR-2114-3p hsa-miR-22-3p hsa-miR-25-3p hsa-miR-26b-3p hsa-miR-2861 hsa-miR-302b-3p
hsa-miR-302d-3p hsa-miR-3074-3p hsa-miR-3119 hsa-miR-3151-5p hsa-miR-3170 hsa-miR-3180-3p hsa-miR-3185 hsa-miR-323b-3p hsa-miR-328-3p hsa-miR-339-3p hsa-miR-34a-3p hsa-miR-34b-3p hsa-miR-34c-3p hsa-miR-374a-3p hsa-miR-377-3p hsa-miR-421 hsa-miR-4273 hsa-miR-4277 hsa-miR-4315 hsa-miR-449a hsa-miR-449b-3p hsa-miR-449c-3p hsa-miR-489-3p hsa-miR-507 hsa-miR-511-5p
hsa-miR-544b hsa-miR-553 hsa-miR-557 hsa-miR-571 hsa-miR-573 hsa-miR-578 hsa-miR-586 hsa-miR-626 hsa-miR-630 hsa-miR-653-5p hsa-miR-664a-3p hsa-miR-675-3p hsa-miR-744-3p hsa-miR-767-3p hsa-miR-877-3p hsa-miR-934
